Organism: Homo sapiens
Source: Harmonizome dataset HMDB Metabolites of Enzymes
Set type: metabolite
Association: protein-metabolite associations by manual literature curation
Measurement: association by literature curation

Genes (39):
PIGK GM2A CD1D GPAA1 NPC2 B3GALT5 PIGU PIGS PIGX PIGF PIGY B3GNT5 PIGW PIGZ PIGO PIGN PIGP GBGT1 PIGT CD1C CD1E PIGA CD1A GLTP PLEKHA8
PIGC CPTP GLTPD2 PIGL GBA2 PIGM PIGV CD1B PIGQ LBP PIGG PIGB PIGH PLEKHA8P1

Set: Ganglioside GT3 (d18:0/22:0)
Link: http://www.hmdb.ca/metabolites/HMDB12059
